Relations of Homo sapiens C9orf85 in MSigDB transcription factor motif sets, through Pathway Commons

C9orf85 has its expression controlled by ESRRA; JUN; MYC; MYCN; NF1.